Organism: Canis lupus familiaris
Source: Gene Ontology annotations
Aspect: molecular function
Evidence codes: IBA biological aspect of ancestor; IEA electronic annotation

Genes annotated directly: enables, IEA (4):
- MARVELD1 (MARVEL domain containing 1)
- MBP (myelin basic protein)
- MOBP (myelin associated oligodendrocyte basic protein)
- PLLP (plasmolipin)

Genes annotated directly: enables, IBA; IEA (7):
- GPM6B (glycoprotein M6B)
- MARVELD3 (MARVEL domain containing 3)
- MAL2 (mal, T cell differentiation protein 2)
- MALL (mal, T cell differentiation protein like)
- PLP1 (proteolipid protein 1)
- MAL (mal, T cell differentiation protein)
- CMTM8 (CKLF like MARVEL transmembrane domain containing 8)

GO term: structural constituent of myelin sheath
The action of a molecule that contributes to the structural integrity of the myelin sheath of a nerve.
Identifier: GO:0019911
Parent terms: is a structural molecule activity
